Organism: Macaca mulatta
Source: Gene Ontology annotations
Aspect: biological process
Evidence codes: IBA biological aspect of ancestor; IEA electronic annotation

Genes annotated directly (1):
- RAD18 (RAD18 E3 ubiquitin protein ligase): involved in, IBA; IEA

Genes annotated directly: involved in, IBA (4):
- A0A1D5RDZ1
- AKTIP (AKT interacting protein)
- UBE2N (ubiquitin conjugating enzyme E2 N)
- UBE2V2 (ubiquitin conjugating enzyme E2 V2)

Genes annotated directly: involved in, IEA (4):
- MSH2 (mutS homolog 2)
- POLH (DNA polymerase eta)
- UBE2B (ubiquitin conjugating enzyme E2 B)
- BRCA1 (BRCA1 DNA repair associated)

Further genes annotated to more specific terms (18):
- DTL (denticleless E3 ubiquitin protein ligase homolog)
- LOC719262
- MAD2L2 (mitotic arrest deficient 2 like 2)
- PCLAF (PCNA clamp associated factor)
- PCNA (proliferating cell nuclear antigen)
- POLD2 (DNA polymerase delta 2, accessory subunit)
- POLDIP2 (DNA polymerase delta interacting protein 2)
- POLE2 (DNA polymerase epsilon 2, accessory subunit)
- POLI (DNA polymerase iota)
- POLK (DNA polymerase kappa)
- POLN (DNA polymerase nu)
- POLQ (DNA polymerase theta)
- PRIMPOL (primase and DNA directed polymerase)
- REV1 (REV1 DNA directed polymerase)
- REV3L (REV3 like, DNA directed polymerase zeta catalytic subunit)
- SPRTN (SprT-like N-terminal domain)
- VCP (valosin containing protein)
- ZBTB1 (zinc finger and BTB domain containing 1)

GO term: DNA damage tolerance
A process that promotes the bypass of single-stranded DNA lesions encountered by DNA polymerases during DNA replication, thereby preventing replication fork stalling and allowing completion of DNA replication without removing the damage.
Identifier: GO:0006301
Synonyms: postreplication DNA repair; postreplication repair
Parent terms: is a DNA metabolic process; is a DNA damage response; part of DNA replication
Child terms with annotated genes: translesion synthesis (19)
